# Watson syndrome

Organism: Rattus norvegicus
Source: Alliance of Genome Resources disease annotations
Evidence codes: IEA electronic annotation

A RASopathy characterized by pulmonic stenosis, cafe-au-lait macules, decreased intellectual ability, and short stature that has material basis in heterozygous mutation in the NF1 gene on chromosome 17q11.2.

Associated genes (1):
- Nf1 (neurofibromin 1): implicated via orthology, IEA based on NF1 (Hsa)

Identifier: DOID:0070483
Synonyms: cafe-au-lait macules with pulmonary stenosis; cafe-au-lait spots with pulmonic stenosis; WTSN
Parent terms: is a autosomal dominant disease; is a RASopathy; is a pulmonary valve stenosis; is a Cafe-au-Lait Spots; is a Dwarfism
